Regulation of mRNA Stability (GO:0043488)
Homo sapiens, Enrichr library GO Biological Process 2026

Set type: genes annotated to a Gene Ontology biological process
Resource: http://www.geneontology.org/

Genes (86):
AKT1, ALKBH5, APEX1, AXIN2, BCLAF1, CARHSP1, CELF1, CIRBP, CSDC2, DCP2, DHX36, DND1, E2F1, EIF4ENIF1, ELAVL1, FAM76B, FASTK, FASTKD1, FASTKD2, FASTKD3, FASTKD4, FASTKD5, FBLL1, FMR1, FTO,
FUS, FXR1, FXR2, GDNF, GIGYF2, HNRNPU, IGF2BP1, IREB2, KHSRP, LARP1, MAPKAPK2, MEIOC, METTL14, METTL16, METTL3, MEX3D, NANOS1, NANOS2, NANOS3, NOCT, NPM1, NRDE2, PABPC1, PAIP1, PCBP4,
PDE12, PIAS4, PNN, PRKCA, PRKCD, PUM1, PUM2, QKI, RBM24, RBM33, RC3H1, RIDA, ROCK1, ROCK2, SENP1, SERBP1, SLC11A1, SNIP1, SNW1, TAF15, TENT5A, TENT5B, TENT5C, TENT5D, THRAP3,
VIM, VIP, YBX1, YTHDF1, YTHDF2, YTHDF3, ZAR1, ZC3H14, ZFP36, ZFP36L1, ZFP36L2
